Organism: Homo sapiens
Source: Harmonizome dataset GO Biological Process Annotations
Set type: biological process
Association: gene-biological process associations from curated gene annotations
Measurement: association by literature curation

Genes (7):
- DYNC1LI1 (dynein cytoplasmic 1 light intermediate chain 1)
- GEN1 (GEN1 structure-specific endonuclease)
- MAD2L1 (mitotic arrest deficient 2 like 1)
- NDRG1 (N-myc downstream regulated 1)
- PCID2 (PCI domain containing 2)
- TPR (translocated promoter region, nuclear basket protein)
- XRCC3 (X-ray repair cross complementing 3)

Gene set: positive regulation of spindle checkpoint
Any process that increases the rate, frequency, or extent of the spindle checkpoint, a cell cycle checkpoint that delays the metaphase/anaphase transition until the spindle is correctly assembled and oriented, and chromosomes are attached to the spindle. (Gene Ontology, GO_0090232)
Link: http://amigo.geneontology.org/amigo/term/GO:0090232
